cellular response to bile acid
Mus musculus, Gene Ontology annotations

Any process that results in a change in state or activity of a cell (in terms of movement, secretion, enzyme production, gene expression, etc.) as a result of a bile acid stimulus.

Identifier: GO:1903413
Parent terms: is a cellular response to lipid; is a cellular response to oxygen-containing compound; is a response to bile acid
Aspect: biological process
Evidence codes: IEA electronic annotation; IMP mutant phenotype; ISO sequence orthology; ISS sequence or structural similarity

Genes annotated directly (5):
- Abcb4 (ATP-binding cassette, sub-family B member 4): involved in, ISS; IEA; ISO
- Dgkq (diacylglycerol kinase, theta): involved in, IEA; ISO
- Gpbar1 (G protein-coupled bile acid receptor 1): involved in, ISO
- Kcnmb1 (potassium large conductance calcium-activated channel, subfamily M, beta member 1): involved in, ISO
- Nr1h4 (nuclear receptor subfamily 1, group H, member 4): involved in, IMP PMID:21757002; ISO; IEA
